SFTA2 (Homo sapiens): relations recorded in curated interaction databases

SFTA2 interacts with ABHD17B (IntAct/BioGRID) [PMID 28514442, 33961781]; CRNN (IntAct/BioGRID) [PMID 28514442, 33961781]; NMD3 (IntAct/BioGRID) [PMID 28514442]; OAF (IntAct/BioGRID) [PMID 28514442, 33961781]; SEPTIN2 (IntAct/BioGRID) [PMID 28514442]; TBCE (IntAct/BioGRID) [PMID 28514442, 33961781]; ZNG1A (IntAct/BioGRID) [PMID 28514442, 33961781]; ZNG1B (IntAct/BioGRID) [PMID 28514442].